# Defective RIPK1-mediated regulated necrosis

Organism: Homo sapiens
Source: Harmonizome dataset Reactome Pathways 2024
Set type: pathway
Association: protein-pathway associations from curated pathways
Measurement: association by literature curation

Genes (9):
CASP8, FADD, GNL3, MLKL, RIPK1, RIPK3, RRM1, TRADD, TRAF2

Link: https://reactome.org/PathwayBrowser/#/R-HSA-9693928
